Organism: Mus musculus
Source: miEAA, miRBase Seed family mature

microRNAs (2):
- mmu-miR-6973b-3p
- mmu-miR-7063-3p

microRNA set: GCUCUCU
